microRNA set: negative regulation of release of sequestered calcium ion into cytosol (GO:0051280)
Species: Mus musculus
Database: miEAA, GO Annotations indirect mature

microRNAs (30):
mmu-miR-1192, mmu-miR-130b-3p, mmu-miR-141-3p, mmu-miR-143-3p, mmu-miR-145a-5p, mmu-miR-149-5p, mmu-miR-181b-5p, mmu-miR-1904, mmu-miR-199a-5p, mmu-miR-19b-3p, mmu-miR-200a-3p, mmu-miR-2136, mmu-miR-23a-3p, mmu-miR-23b-3p, mmu-miR-24-3p, mmu-miR-26a-5p, mmu-miR-29b-2-5p, mmu-miR-301b-3p, mmu-miR-3098-3p, mmu-miR-31-5p, mmu-miR-335-3p, mmu-miR-425-5p, mmu-miR-466d-5p, mmu-miR-466i-5p, mmu-miR-466k,
mmu-miR-466l-5p, mmu-miR-495-3p, mmu-miR-544-3p, mmu-miR-712-5p, mmu-miR-741-3p
